Gene set: Top 500 down genes for SARS-CoV-2 infection in Rhesus macaques at Group 3 dose in Bronchoalveolar Lavage at 14 DPI from GSE156701
Species: Homo sapiens
Database: Enrichr library COVID-19 Related Gene Sets 2021
Study: GSE156701
Set type: gene sets from coronavirus studies: infection signatures, host interactors and screen hits
Resource: https://maayanlab.cloud/covid19/

Genes (431):
ABCA5, ABRA, ACE2, ACER1, ACYP1, ADAMTS2, ADGB, ADRB1, AGL, AGT, AIG1, AK1, AK7, AK9, AKAP9, ALDH3B2, ALMS1, ALOX12B, ALPK2, AMY2B, ANAPC16, ANK3, ANKRD18A, ANKRD2, ANKRD26,
ANKRD37, APOC2, ARHGAP42, ARHGEF38, ARHGEF9, ARL13B, ARL3, ATXN1, AURKAIP1, B4GALNT3, BAD, BDKRB1, BDKRB2, BEX5, BIRC7, BMP4, BTC, C1RL, C4A, CACNA2D3, CALML4, CAPN9, CAPS2, CBLN4, CC2D2A,
CCDC122, CCDC125, CCDC146, CCDC148, CCDC154, CCDC181, CCDC34, CCDC39, CCDC66, CCDC68, CCL24, CCR10, CD164L2, CD1B, CD1E, CD200, CDC42BPB, CDH1, CDH23, CDK11A, CDK12, CDKL4, CEACAM1, CEACAM4, CEP112,
CEP164, CEP290, CEP63, CETN2, CETN3, CFAP144, CFAP210, CHCHD5, CHD1, CHD6, CHRNA9, CHST3, CIB3, CIRSR, CLDN3, CLEC4E, CLEC6A, CLIC3, CLIC6, CMC1, CMIP, CNFN, COX17, COX19, CPA3,
CRCT1, CSNK2A2, CST6, CTDP1, CTNNAL1, CYP2A13, CYP3A7, DCDC1, DEK, DLC1, DLG2, DNAH11, DNAH12, DNAH9, DNAJB13, DNAL1, DNLZ, DPM3, DPRX, DRC11, DRC12, DRC8, DYDC1, DYDC2, DYNLRB1,
EAF1, ECI1, EDN1, EDNRA, EFCAB11, EFHB, EID1, EIF3J, EIF5B, EMC4, ENKUR, ENO2, ENPP4, ENTREP1, FAM133B, FAM161A, FAM174B, FAM177A1, FAM184A, FAM229B, FAM81B, FANK1, FAU, FBP1, FBXO16,
FGF12, FILIP1, FIS1, FKBP2, FMN1, FMR1, FNBP1L, FUS, FXYD3, FZD8, GADD45GIP1, GATA2, GCC2, GCHFR, GCSAML, GDF1, GLOD4, GMNC, GPATCH2, GPR82, GPRASP1, GPT, GTF2H5, HBEGF, HEPHL1,
HINT2, HLX, HNRNPA3, HNRNPH1, HOXB4, HOXB6, HPGDS, HSPE1, HUNK, HYPK, IDO2, IFI27L2, IFT27, IFT54, IFT74, IFT81, IGF1R, IGF2BP2, IL17D, IMMP1L, INHBA, INHBB, IRX2, ITPA, JAG1,
KAZN, KCNJ2, KCTD15, KIAA0825, KIF21A, KIRREL3, KLC2, KRTAP3-2, KTN1, LAIR2, LAMA4, LATS2, LCA5L, LRRC14B, LRRC43, LRRCC1, LRRIQ1, LSM7, LTBP1, LY86, MAB21L1, MACC1, MACROD1, MAGIX, MAK,
MAOB, MAP3K19, MAP7, MAPK10, MAPKAPK2, MAT1A, MBLAC1, MC3R, MEIG1, METRN, MKX, MMP10, MNS1, MOK, MORN1, MORN3, MRPL23, MRPL52, MRPS21, MSRB2, MSRB3, MT1F, MT1G, MT1H, MUC15,
NAV2, NBEA, NDUFA3, NDUFA7, NDUFB1, NDUFC1, NDUFS6, NEK10, NFIB, NINL, NKAP, NOL7, NOXO1, NRG2, NSUN7, ODF2L, OFD1, OR6V1, OSBPL6, OXT, PALMD, PAPPA2, PCF11, PCMTD1, PDGFA,
PDZD4, PER3, PET100, PFDN2, PFDN5, PFN4, PIGX, PIGZ, PIK3R3, PIM2, PIN4, PKIG, PLEKHA5, PLEKHG4B, PNLDC1, POLR2I, PON1, PON3, PPIG, PPP1R42, PPP1R9A, PRDX5, PROC, PRPF38B, PRSS54,
PSD, PSD3, PTGDS, PTMA, PTPRT, PURA, PWWP2B, QSOX2, RAB17, RAB27B, RAMP1, RASSF9, RBBP6, RBM25, RBM34, RGS13, RHOB, RIIAD1, RPA3, RPAP3, RPL35, RPS7, RRAGC, RRAS2, RSBN1,
RSBN1L, RSF1, RTN3, RXRA, RYBP, S100A13, S100A6, SCAND1, SCGB1D4, SCGB2A1, SEC62, SEMA3D, SERF2, SERTAD1, SETBP1, SETD1B, SLC18A2, SLC5A10, SLC6A16, SLC6A20, SLC7A2, SLFN11, SLIRP, SMIM5, SNRPF,
SNX20, SOD1, SON, SORCS1, SPA17, SPAG16, SPATA6L, SPEF2, SPINK7, SPSB2, SRCIN1, SREK1, STMND1, SULT1B1, SYAP1, SYNJ2, TCEAL2, TEF, TEX9, TFF1, TFF3, TMC5, TMEM107, TMEM255B, TMEM256,
TMEM258, TMEM40, TMEM52, TMEM91, TNK2, TNN, TNNC1, TNRC6C, TOMM7, TOP1, TPGS1, TPRN, TRA2A, TREH, TRIM44, TRIP11, TRMT6, TRPM3, TSPAN13, TTC36, TTLL7, U2AF1, UACA, UBALD2, UBE2B,
UBL5, UBN2, UPF2, UPF3B, UQCC5, USE1, USHBP1, USP16, VGLL4, VMO1, WBP4, WDR86, WFDC3, WFIKKN1, XPA, XRCC4, YRDC, YTHDC1, YY1, ZBBX, ZBED11, ZBTB4, ZC2HC1A, ZC3H6, ZCCHC14,
ZCWPW2, ZDBF2, ZGLP1, ZMAT1, ZNF92, ZSWIM7
